# xeroderma pigmentosum group D

Organism: Mus musculus
Source: Alliance of Genome Resources disease annotations
Evidence codes: IEA electronic annotation; TAS traceable author statement

A xeroderma pigmentosum that has material basis in homozygous or compound heterozygous mutation in the excision repair gene ERCC2 on chromosome 19q13.

Associated genes (1):
- Ercc2 (excision repair cross-complementing rodent repair deficiency, complementation group 2): implicated, TAS (Ercc2<tm3Jhjh>) PMID:16904611 | implicated via orthology, IEA based on ERCC2 (Hsa), xpd-1 (Cel)

Identifier: DOID:0110845
Synonyms: xeroderma pigmentosum IV; xeroderma pigmentosum VIII; XP4; XP8; XPD; XPDC
Parent terms: is a xeroderma pigmentosum
